Gene set: NUG1
Species: Saccharomyces cerevisiae
Database: YeastEnrichr library PPI Hubs BioGRID 2018
Set type: interaction partners of the named gene

Genes (123):
AIM4, ALB1, ARX1, BRE5, BRX1, BUD20, CBF5, CGR1, CIC1, CIN1, CKA1, CRM1, DBP10, DHH1, DPB2, DSN1, EBP2, ERB1, FPR4, GIS2, GLC7, HAS1, HMT1, HOG1, HRK1,
HRR25, HSP82, HTA2, IPI3, JJJ1, KAP123, LOC1, LSG1, MAK21, MLP2, MMS22, MRPL10, MRPL9, MRT4, MUS81, MYO1, NBP1, NFI1, NIP7, NMD3, NOC2, NOC3, NOC4, NOG1, NOG2,
NOP13, NOP15, NOP2, NOP4, NOP53, NOP6, NOP7, NOP9, NSA1, NSA2, NUP116, ORC1, PAB1, PRP43, PSG1, PUF6, REA1, RIX1, RLP24, RLP7, ROM2, RPC82, RPF1, RPF2, RPL11A,
RPL16A, RPL18A, RPL25, RPL27A, RPL2A, RPL3, RPL30, RPL38, RPL43A, RPL4A, RPL4B, RPL5, RPL7B, RPL8A, RPL8B, RPN11, RPP0, RRP17, RRP5, RSA4, SAN1, SBA1, SCP160, SDA1, SGV1,
SKI8, SPB1, SPB4, SRP54, SSB2, SSF1, TIF6, TMA108, TMA46, TOM1, TSR1, UBC9, UBP10, UBP3, ULP2, URA2, URB1, URN1, VAM6, YGL081W, YMR1, YSW1, YTM1
